# rRNA (cytosine-C5-)-methyltransferase activity

Organism: Macaca mulatta
Source: Gene Ontology annotations
Aspect: molecular function
Evidence codes: IBA biological aspect of ancestor; IEA electronic annotation

Catalysis of the transfer of a methyl group from S-adenosyl-L-methionine to cytosine to form 5-methylcytosine in small subunit ribosomal RNA.

Genes annotated directly (3):
- NOP2 (NOP2 nucleolar protein): enables, IBA
- NSUN2 (NOP2/Sun RNA methyltransferase 2): enables, IBA
- NSUN5 (NOP2/Sun RNA methyltransferase 5): enables, IBA; IEA

Identifier: GO:0009383
Parent terms: is a C-methyltransferase activity; is a rRNA (cytosine) methyltransferase activity
